Organism: Mus musculus (genes given as human orthologs)
Source: Harmonizome dataset MPO Gene-Phenotype Associations
Set type: phenotype
Association: gene-phenotype associations from phenotyping studies of knockout mice
Measurement: association by various assays depending on phenotype

Genes (39):
AKR1A1 CEBPB CNN1 COL1A1 CREB3L1 CSF1 DKK2 DLX5 EGFR EVC2 FBLIM1 FGF18 FGFR3 FZD9 GJA1 GNPTAB IGF2 IL10 IL6 MMP14 NBR1 NR3C1 PPARG PRKCD PTHLH
RASSF2 RUNX2 SBNO2 SP3 STAT1 SUCO TBX22 TMEM119 TMEM64 TOB1 TWIST1 TWIST2 WWOX WWP1

Gene list: abnormal osteoblast differentiation
atypical production of or inability to produce skeletogenic cells that secrete osteoid, are capable of producing mineralized (hydroxyapatite) matrix, are located adjacent to or within osteoid tissue, and arise from the transformation of a preosteoblast cell (Mammalian Phenotype Ontology, MP_0008395)
Link: http://www.informatics.jax.org/searches/Phat.cgi?id=MP:0008395
